Organism: Homo sapiens
Source: Probes & Drugs

Targets (4):
- MEN1 (menin 1): biochemical pActivity 4.6
- PTPN11 (protein tyrosine phosphatase non-receptor type 11): biochemical pActivity 5.1
- AKR1B1 (aldo-keto reductase family 1 member B): biochemical pActivity 5.24
- KMT2A (lysine methyltransferase 2A): biochemical pActivity 4.6

Compound: PD217830
